Organism: Homo sapiens
Source: Probes & Drugs

Targets (8):
- HPGD (15-hydroxyprostaglandin dehydrogenase): biochemical pActivity 5.0
- SMN1 (survival of motor neuron 1, telomeric): biochemical pActivity 5.9
- L3MBTL1 (L3MBTL histone methyl-lysine binding protein 1): biochemical pActivity 4.4
- KMT2A (lysine methyltransferase 2A): biochemical pActivity 4.45
- RORC (RAR related orphan receptor C): biochemical pActivity 4.7
- MEN1 (menin 1): biochemical pActivity 4.45
- FFP: biochemical pActivity 4.05
- ALDH1A1 (aldehyde dehydrogenase 1 family member A1): biochemical pActivity 7.45

Compound: PD231347
